Transcription factor: AT3G24120 (part 2 of 7)
Species: Arabidopsis thaliana
Database: AGRIS AtRegNet

DAP-seq targets, PMID 27203113, continued:
AT1G53120, AT1G53163, AT1G53180, AT1G53190, AT1G53200, AT1G53210, AT1G53250, AT1G53265, AT1G53290, AT1G53350, AT1G53360, AT1G53380, AT1G53400, AT1G53410, AT1G53420, AT1G53430, AT1G53440, AT1G53450, AT1G53460, AT1G53530, AT1G53543, AT1G53550, AT1G53600, AT1G53610, AT1G53620,
AT1G53625, AT1G53690, AT1G53710, AT1G53760, AT1G53770, AT1G53790, AT1G53800, AT1G53815, AT1G53820, AT1G53860, AT1G53930, AT1G53935, AT1G54010, AT1G54020, AT1G54070, AT1G54095, AT1G54110, AT1G54120, AT1G54200, AT1G54217, AT1G54230, AT1G54280, AT1G54290, AT1G54320, AT1G54380,
AT1G54385, AT1G54400, AT1G54420, AT1G54430, AT1G54440, AT1G54445, AT1G54450, AT1G54460, AT1G54500, AT1G54530, AT1G54550, AT1G54575, AT1G54590, AT1G54640, AT1G54650, AT1G54680, AT1G54750, AT1G54770, AT1G54790, AT1G54850, AT1G54860, AT1G54880, AT1G54920, AT1G54923, AT1G54930,
AT1G54950, AT1G54980, AT1G55000, AT1G55030, AT1G55040, AT1G55050, AT1G55070, AT1G55090, AT1G55100, AT1G55152, AT1G55175, AT1G55200, AT1G55205, AT1G55210, AT1G55220, AT1G55240, AT1G55265, AT1G55270, AT1G55340, AT1G55360, AT1G55410, AT1G55440, AT1G55460, AT1G55470, AT1G55475,
AT1G55525, AT1G55530, AT1G55535, AT1G55546, AT1G55550, AT1G55590, AT1G55604, AT1G55615, AT1G55630, AT1G55650, AT1G55660, AT1G55675, AT1G55680, AT1G55690, AT1G55700, AT1G55710, AT1G55750, AT1G55760, AT1G55770, AT1G55790, AT1G55820, AT1G55840, AT1G55915, AT1G55928, AT1G55930,
AT1G55950, AT1G56020, AT1G56030, AT1G56080, AT1G56090, AT1G56100, AT1G56120, AT1G56130, AT1G56140, AT1G56145, AT1G56150, AT1G56180, AT1G56210, AT1G56220, AT1G56233, AT1G56270, AT1G56300, AT1G56320, AT1G56345, AT1G56350, AT1G56380, AT1G56385, AT1G56390, AT1G56400, AT1G56418,
AT1G56490, AT1G56500, AT1G56520, AT1G56540, AT1G56555, AT1G56605, AT1G56612, AT1G56620, AT1G56630, AT1G56640, AT1G56660, AT1G56670, AT1G56700, AT1G56710, AT1G56720, AT1G57540, AT1G57565, AT1G57570, AT1G57580, AT1G57590, AT1G57600, AT1G57610, AT1G57613, AT1G57660, AT1G57670,
AT1G57690, AT1G57700, AT1G57710, AT1G57720, AT1G57730, AT1G57760, AT1G57765, AT1G57770, AT1G57775, AT1G57790, AT1G57810, AT1G57830, AT1G57850, AT1G57906, AT1G57980, AT1G58007, AT1G58020, AT1G58025, AT1G58037, AT1G58055, AT1G58060, AT1G58110, AT1G58150, AT1G58170, AT1G58220,
AT1G58225, AT1G58230, AT1G58235, AT1G58248, AT1G58265, AT1G58280, AT1G58310, AT1G58390, AT1G58400, AT1G58410, AT1G58420, AT1G58460, AT1G58602, AT1G59453, AT1G59535, AT1G59570, AT1G59630, AT1G59660, AT1G59710, AT1G59725, AT1G59740, AT1G59770, AT1G59780, AT1G59833, AT1G59835,
AT1G59850, AT1G59860, AT1G59880, AT1G59950, AT1G59970, AT1G60010, AT1G60060, AT1G60070, AT1G60075, AT1G60080, AT1G60095, AT1G60110, AT1G60130, AT1G60160, AT1G60180, AT1G60200, AT1G60230, AT1G60240, AT1G60320, AT1G60340, AT1G60360, AT1G60370, AT1G60380, AT1G60400, AT1G60410,
AT1G60460, AT1G60480, AT1G60545, AT1G60560, AT1G60580, AT1G60590, AT1G60630, AT1G60670, AT1G60680, AT1G60750, AT1G60770, AT1G60783, AT1G60890, AT1G60900, AT1G60995, AT1G61050, AT1G61060, AT1G61080, AT1G61100, AT1G61160, AT1G61165, AT1G61170, AT1G61200, AT1G61240, AT1G61260,
AT1G61270, AT1G61280, AT1G61300, AT1G61310, AT1G61320, AT1G61350, AT1G61353, AT1G61390, AT1G61410, AT1G61415, AT1G61420, AT1G61450, AT1G61480, AT1G61490, AT1G61540, AT1G61550, AT1G61600, AT1G61620, AT1G61640, AT1G61650, AT1G61660, AT1G61667, AT1G61670, AT1G61690, AT1G61700,
AT1G61710, AT1G61730, AT1G61740, AT1G61750, AT1G61770, AT1G61780, AT1G61790, AT1G61830, AT1G61850, AT1G61860, AT1G61890, AT1G61900, AT1G61910, AT1G61930, AT1G61990, AT1G62010, AT1G62030, AT1G62045, AT1G62050, AT1G62055, AT1G62090, AT1G62120, AT1G62130, AT1G62181, AT1G62190,
AT1G62240, AT1G62250, AT1G62270, AT1G62301, AT1G62305, AT1G62310, AT1G62330, AT1G62333, AT1G62350, AT1G62370, AT1G62410, AT1G62420, AT1G62421, AT1G62450, AT1G62510, AT1G62520, AT1G62530, AT1G62550, AT1G62660, AT1G62680, AT1G62695, AT1G62760, AT1G62766, AT1G62780, AT1G62790,
AT1G62820, AT1G62835, AT1G62840, AT1G62860, AT1G62863, AT1G62870, AT1G62880, AT1G62886, AT1G62914, AT1G62920, AT1G62950, AT1G62978, AT1G63010, AT1G63040, AT1G63080, AT1G63100, AT1G63140, AT1G63170, AT1G63190, AT1G63205, AT1G63206, AT1G63210, AT1G63220, AT1G63230, AT1G63300,
AT1G63310, AT1G63340, AT1G63350, AT1G63410, AT1G63430, AT1G63470, AT1G63480, AT1G63490, AT1G63520, AT1G63530, AT1G63560, AT1G63580, AT1G63610, AT1G63640, AT1G63660, AT1G63720, AT1G63730, AT1G63740, AT1G63750, AT1G63770, AT1G63810, AT1G63820, AT1G63840, AT1G63850, AT1G63855,
AT1G63860, AT1G63870, AT1G63880, AT1G63950, AT1G63960, AT1G63980, AT1G64010, AT1G64020, AT1G64035, AT1G64050, AT1G64065, AT1G64100, AT1G64107, AT1G64140, AT1G64142, AT1G64235, AT1G64240, AT1G64270, AT1G64290, AT1G64295, AT1G64300, AT1G64310, AT1G64320, AT1G64360, AT1G64370,
AT1G64380, AT1G64405, AT1G64430, AT1G64450, AT1G64490, AT1G64500, AT1G64510, AT1G64530, AT1G64540, AT1G64560, AT1G64561, AT1G64572, AT1G64580, AT1G64583, AT1G64590, AT1G64600, AT1G64618, AT1G64620, AT1G64628, AT1G64680, AT1G64830, AT1G64840, AT1G64870, AT1G64890, AT1G64910,
AT1G64920, AT1G65000, AT1G65020, AT1G65030, AT1G65032, AT1G65050, AT1G65090, AT1G65110, AT1G65120, AT1G65130, AT1G65140, AT1G65160, AT1G65170, AT1G65180, AT1G65190, AT1G65200, AT1G65220, AT1G65230, AT1G65270, AT1G65280, AT1G65295, AT1G65342, AT1G65352, AT1G65365, AT1G65385,
AT1G65481, AT1G65483, AT1G65485, AT1G65510, AT1G65541, AT1G65560, AT1G65570, AT1G65642, AT1G65690, AT1G65710, AT1G65720, AT1G65760, AT1G65820, AT1G65850, AT1G65870, AT1G65900, AT1G65907, AT1G65920, AT1G65940, AT1G65950, AT1G65985, AT1G66010, AT1G66060, AT1G66070, AT1G66110,
AT1G66130, AT1G66180, AT1G66210, AT1G66220, AT1G66235, AT1G66245, AT1G66250, AT1G66260, AT1G66300, AT1G66310, AT1G66345, AT1G66360, AT1G66430, AT1G66450, AT1G66460, AT1G66475, AT1G66480, AT1G66500, AT1G66510, AT1G66553, AT1G66610, AT1G66630, AT1G66650, AT1G66710, AT1G66720,
AT1G66790, AT1G66820, AT1G66850, AT1G66890, AT1G66900, AT1G66920, AT1G66930, AT1G66940, AT1G67020, AT1G67035, AT1G67050, AT1G67060, AT1G67105, AT1G67120, AT1G67130, AT1G67148, AT1G67150, AT1G67160, AT1G67180, AT1G67238, AT1G67240, AT1G67250, AT1G67270, AT1G67310, AT1G67325,
AT1G67340, AT1G67360, AT1G67390, AT1G67400, AT1G67420, AT1G67430, AT1G67450, AT1G67455, AT1G67460, AT1G67480, AT1G67510, AT1G67520, AT1G67530, AT1G67570, AT1G67600, AT1G67620, AT1G67623, AT1G67626, AT1G67650, AT1G67660, AT1G67670, AT1G67680, AT1G67690, AT1G67700, AT1G67720,
AT1G67750, AT1G67760, AT1G67785, AT1G67790, AT1G67792, AT1G67800, AT1G67850, AT1G67855, AT1G67856, AT1G67860, AT1G67865, AT1G67870, AT1G67880, AT1G67890, AT1G67910, AT1G67920, AT1G67950, AT1G68030, AT1G68040, AT1G68080, AT1G68110, AT1G68140, AT1G68160, AT1G68180, AT1G68185,
AT1G68200, AT1G68220, AT1G68230, AT1G68238, AT1G68250, AT1G68260, AT1G68280, AT1G68330, AT1G68340, AT1G68350, AT1G68360, AT1G68380, AT1G68400, AT1G68410, AT1G68430, AT1G68440, AT1G68470, AT1G68490, AT1G68552, AT1G68568, AT1G68570, AT1G68580, AT1G68600, AT1G68620, AT1G68650,
AT1G68660, AT1G68670, AT1G68680, AT1G68700, AT1G68710, AT1G68730, AT1G68735, AT1G68770, AT1G68780, AT1G68820, AT1G68905, AT1G68920, AT1G68930, AT1G68970, AT1G68980, AT1G69020, AT1G69030, AT1G69050, AT1G69060, AT1G69070, AT1G69080, AT1G69090, AT1G69130, AT1G69140, AT1G69160,
AT1G69170, AT1G69190, AT1G69210, AT1G69252, AT1G69280, AT1G69300, AT1G69325, AT1G69330, AT1G69340, AT1G69350, AT1G69360, AT1G69420, AT1G69430, AT1G69450, AT1G69470, AT1G69485, AT1G69510, AT1G69520, AT1G69523, AT1G69526, AT1G69543, AT1G69550, AT1G69570, AT1G69572, AT1G69580,
AT1G69590, AT1G69610, AT1G69630, AT1G69660, AT1G69680, AT1G69710, AT1G69730, AT1G69760, AT1G69790, AT1G69818, AT1G69828, AT1G69840, AT1G69860, AT1G69890, AT1G69910, AT1G69950, AT1G69990, AT1G70000, AT1G70010, AT1G70020, AT1G70030, AT1G70100, AT1G70110, AT1G70180, AT1G70185,
AT1G70200, AT1G70220, AT1G70250, AT1G70270, AT1G70280, AT1G70350, AT1G70360, AT1G70380, AT1G70390, AT1G70400, AT1G70420, AT1G70430, AT1G70470, AT1G70480, AT1G70500, AT1G70505, AT1G70518, AT1G70550, AT1G70570, AT1G70581, AT1G70590, AT1G70640, AT1G70650, AT1G70680, AT1G70720,
AT1G70750, AT1G70770, AT1G70780, AT1G70782, AT1G70820, AT1G70870, AT1G70900, AT1G70944, AT1G70950, AT1G70960, AT1G70970, AT1G70990, AT1G71000, AT1G71015, AT1G71020, AT1G71060, AT1G71070, AT1G71110, AT1G71140, AT1G71170, AT1G71240, AT1G71250, AT1G71280, AT1G71290, AT1G71300,
AT1G71360, AT1G71370, AT1G71410, AT1G71430, AT1G71450, AT1G71460, AT1G71490, AT1G71520, AT1G71530, AT1G71690, AT1G71695, AT1G71700, AT1G71710, AT1G71780, AT1G71850, AT1G71865, AT1G71866, AT1G71870, AT1G71900, AT1G71910, AT1G71940, AT1G71970, AT1G71980, AT1G72020, AT1G72030,
AT1G72080, AT1G72090, AT1G72100, AT1G72110, AT1G72120, AT1G72125, AT1G72130, AT1G72140, AT1G72160, AT1G72175, AT1G72180, AT1G72190, AT1G72200, AT1G72210, AT1G72220, AT1G72270, AT1G72350, AT1G72390, AT1G72410, AT1G72430, AT1G72460, AT1G72480, AT1G72490, AT1G72500, AT1G72510,
AT1G72530, AT1G72550, AT1G72580, AT1G72590, AT1G72600, AT1G72660, AT1G72690, AT1G72700, AT1G72720, AT1G72730, AT1G72740, AT1G72800, AT1G72820, AT1G72855, AT1G72860, AT1G72870, AT1G72880, AT1G72890, AT1G72900, AT1G72950, AT1G72960, AT1G73020, AT1G73040, AT1G73120, AT1G73130,
AT1G73160, AT1G73170, AT1G73210, AT1G73350, AT1G73380, AT1G73400, AT1G73430, AT1G73440, AT1G73445, AT1G73460, AT1G73470, AT1G73480, AT1G73490, AT1G73570, AT1G73580, AT1G73600, AT1G73602, AT1G73620, AT1G73630, AT1G73650, AT1G73660, AT1G73710, AT1G73740, AT1G73750, AT1G73760,
AT1G73810, AT1G73850, AT1G73875, AT1G73920, AT1G73930, AT1G73950, AT1G73970, AT1G73980, AT1G74070, AT1G74120, AT1G74140, AT1G74150, AT1G74205, AT1G74220, AT1G74250, AT1G74320, AT1G74330, AT1G74350, AT1G74360, AT1G74390, AT1G74440, AT1G74453, AT1G74456, AT1G74460, AT1G74510,
AT1G74580, AT1G74620, AT1G74630, AT1G74640, AT1G74680, AT1G74730, AT1G74750, AT1G74770, AT1G74780, AT1G74790, AT1G74820, AT1G74830, AT1G74840, AT1G74870, AT1G74910, AT1G75000, AT1G75090, AT1G75140, AT1G75150, AT1G75163, AT1G75180, AT1G75190, AT1G75200, AT1G75210, AT1G75260,
AT1G75290, AT1G75295, AT1G75360, AT1G75388, AT1G75394, AT1G75400, AT1G75460, AT1G75510, AT1G75530, AT1G75560, AT1G75570, AT1G75580, AT1G75590, AT1G75600, AT1G75610, AT1G75620, AT1G75640, AT1G75710, AT1G75740, AT1G75760, AT1G75770, AT1G75800, AT1G75810, AT1G75880, AT1G75900,
AT1G75960, AT1G76010, AT1G76020, AT1G76050, AT1G76110, AT1G76120, AT1G76140, AT1G76170, AT1G76185, AT1G76210, AT1G76230, AT1G76240, AT1G76270, AT1G76280, AT1G76290, AT1G76350, AT1G76360, AT1G76370, AT1G76400, AT1G76405, AT1G76450, AT1G76470, AT1G76480, AT1G76510, AT1G76520,
AT1G76530, AT1G76550, AT1G76570, AT1G76580, AT1G76590, AT1G76600, AT1G76610, AT1G76620, AT1G76630, AT1G76640, AT1G76670, AT1G76700, AT1G76728, AT1G76740, AT1G76770, AT1G76780, AT1G76800, AT1G76810, AT1G76830, AT1G76878, AT1G76892, AT1G76910, AT1G76920, AT1G76940, AT1G76965,
AT1G76980, AT1G76994, AT1G77020, AT1G77030, AT1G77090, AT1G77122, AT1G77138, AT1G77145, AT1G77150, AT1G77160, AT1G77220, AT1G77260, AT1G77270, AT1G77280, AT1G77290, AT1G77330, AT1G77350, AT1G77400, AT1G77460, AT1G77500, AT1G77525, AT1G77530, AT1G77550, AT1G77570, AT1G77580,
AT1G77600, AT1G77620, AT1G77640, AT1G77650, AT1G77660, AT1G77670, AT1G77682, AT1G77700, AT1G77750, AT1G77765, AT1G77770, AT1G77780, AT1G77790, AT1G77800, AT1G77810, AT1G77820, AT1G77840, AT1G77855, AT1G77880, AT1G77885, AT1G77910, AT1G77930, AT1G77960, AT1G78010, AT1G78020,
AT1G78040, AT1G78095, AT1G78140, AT1G78150, AT1G78170, AT1G78172, AT1G78180, AT1G78190, AT1G78210, AT1G78230, AT1G78250, AT1G78260, AT1G78265, AT1G78280, AT1G78310, AT1G78400, AT1G78420, AT1G78470, AT1G78476, AT1G78480, AT1G78500, AT1G78520, AT1G78550, AT1G78640, AT1G78720,
AT1G78730, AT1G78740, AT1G78750, AT1G78780, AT1G78790, AT1G78800, AT1G78810, AT1G78820, AT1G78830, AT1G78840, AT1G78850, AT1G78860, AT1G78880, AT1G78882, AT1G78895, AT1G78915, AT1G78922, AT1G78930, AT1G78940, AT1G78990, AT1G78995, AT1G79010, AT1G79020, AT1G79030, AT1G79060,
AT1G79080, AT1G79090, AT1G79100, AT1G79120, AT1G79130, AT1G79150, AT1G79170, AT1G79190, AT1G79220, AT1G79420, AT1G79470, AT1G79480, AT1G79510, AT1G79520, AT1G79540, AT1G79570, AT1G79600, AT1G79620, AT1G79640, AT1G79660, AT1G79710, AT1G79740, AT1G79870, AT1G79950, AT1G79970,
AT1G79980, AT1G79990, AT1G80000, AT1G80060, AT1G80120, AT1G80130, AT1G80140, AT1G80150, AT1G80180, AT1G80230, AT1G80290, AT1G80320, AT1G80325, AT1G80380, AT1G80440, AT1G80450, AT1G80470, AT1G80500, AT1G80520, AT1G80540, AT1G80550, AT1G80620, AT1G80630, AT1G80640, AT1G80690,
AT1G80720, AT1G80750, AT1G80780, AT1G80800, AT1G80810, AT1G80831, AT1G80865, AT1G80870, AT1G80880, AT1G80890, AT1G80910, AT1G80930, AT1G80950, AT1G80960, AT2G01023, AT2G01070, AT2G01090, AT2G01100, AT2G01160, AT2G01220, AT2G01240, AT2G01250, AT2G01275, AT2G01310, AT2G01370,
AT2G01410, AT2G01422, AT2G01440, AT2G01460, AT2G01480, AT2G01510, AT2G01540, AT2G01550, AT2G01554, AT2G01560, AT2G01580, AT2G01600, AT2G01610, AT2G01630, AT2G01680, AT2G01690, AT2G01740, AT2G01755, AT2G01790, AT2G01800, AT2G01810, AT2G01818, AT2G01820, AT2G01840, AT2G01870,
AT2G01900, AT2G01920, AT2G01973, AT2G01990, AT2G02023, AT2G02050, AT2G02060, AT2G02061, AT2G02103, AT2G02110, AT2G02148, AT2G02210, AT2G02260, AT2G02370, AT2G02490, AT2G02498, AT2G02510, AT2G02590, AT2G02630, AT2G02640, AT2G02650, AT2G02670, AT2G02700, AT2G02720, AT2G02730,
AT2G02780, AT2G02795, AT2G02830, AT2G02835, AT2G02870, AT2G02960, AT2G02970, AT2G03000, AT2G03010, AT2G03130, AT2G03140, AT2G03180, AT2G03230, AT2G03250, AT2G03270, AT2G03291, AT2G03350, AT2G03380, AT2G03390, AT2G03410, AT2G03420, AT2G03430, AT2G03470, AT2G03490, AT2G03500,
AT2G03505, AT2G03550, AT2G03560, AT2G03565, AT2G03570, AT2G03610, AT2G03640, AT2G03770, AT2G03810, AT2G03821, AT2G03920, AT2G03930, AT2G03940, AT2G03950, AT2G03960, AT2G03980, AT2G04020, AT2G04033, AT2G04036, AT2G04039, AT2G04042, AT2G04045, AT2G04047, AT2G04050, AT2G04066,
AT2G04070, AT2G04110, AT2G04135, AT2G04150, AT2G04170, AT2G04200, AT2G04210, AT2G04220, AT2G04230, AT2G04235, AT2G04250, AT2G04260, AT2G04280, AT2G04290, AT2G04300, AT2G04340, AT2G04360, AT2G04395, AT2G04400, AT2G04410, AT2G04420, AT2G04440, AT2G04460, AT2G04470, AT2G04490,
AT2G04510, AT2G04515, AT2G04520, AT2G04540, AT2G04580, AT2G04650, AT2G04690, AT2G04700, AT2G04720, AT2G04750, AT2G04760, AT2G04790, AT2G04800, AT2G04820, AT2G04845, AT2G04920, AT2G04925, AT2G04930, AT2G04940, AT2G05020, AT2G05025, AT2G05030, AT2G05040, AT2G05050, AT2G05060,
AT2G05082, AT2G05084, AT2G05090, AT2G05110, AT2G05115, AT2G05150, AT2G05171, AT2G05190, AT2G05220, AT2G05270, AT2G05280, AT2G05290, AT2G05300, AT2G05320, AT2G05330, AT2G05340, AT2G05350, AT2G05390, AT2G05400, AT2G05410, AT2G05420, AT2G05435, AT2G05441, AT2G05490, AT2G05500,
AT2G05510, AT2G05518, AT2G05540, AT2G05550, AT2G05590, AT2G05600, AT2G05610, AT2G05647, AT2G05670, AT2G05690, AT2G05720, AT2G05730, AT2G05740, AT2G05750, AT2G05753, AT2G05755, AT2G05760, AT2G05770, AT2G05790, AT2G05800, AT2G05801, AT2G05812, AT2G05845, AT2G05920, AT2G05935,
AT2G05950, AT2G05970, AT2G05980, AT2G05985, AT2G05995, AT2G06000, AT2G06040, AT2G06045, AT2G06060, AT2G06070, AT2G06080, AT2G06130, AT2G06180, AT2G06240, AT2G06280, AT2G06285, AT2G06290, AT2G06296, AT2G06410, AT2G06500, AT2G06540, AT2G06541, AT2G06550, AT2G06555, AT2G06560,
AT2G06562, AT2G06660, AT2G06750, AT2G06760, AT2G06780, AT2G06822, AT2G06830, AT2G06840, AT2G06845, AT2G06870, AT2G06880, AT2G06906, AT2G06910, AT2G06912, AT2G06920, AT2G06922, AT2G06950, AT2G06973, AT2G07000, AT2G07020, AT2G07030, AT2G07042, AT2G07110, AT2G07120, AT2G07160,
AT2G07170, AT2G07180, AT2G07210, AT2G07220, AT2G07240, AT2G07290, AT2G07310, AT2G07360, AT2G07362, AT2G07420, AT2G07460, AT2G07486, AT2G07490, AT2G07530, AT2G07540, AT2G07550, AT2G07570, AT2G07600, AT2G07620, AT2G07630, AT2G07650, AT2G07687, AT2G07700, AT2G07704, AT2G07744,
AT2G07750, AT2G07760, AT2G07780, AT2G07788, AT2G07811, AT2G08986, AT2G09795, AT2G09830, AT2G09860, AT2G09862, AT2G09900, AT2G09994, AT2G10014, AT2G10090, AT2G10120, AT2G10175, AT2G10205, AT2G10226, AT2G10240, AT2G10253, AT2G10256, AT2G10260, AT2G10270, AT2G10420, AT2G10510,
AT2G10530, AT2G10540, AT2G10589, AT2G10605, AT2G10610, AT2G10760, AT2G10770, AT2G10800, AT2G10810, AT2G10850, AT2G10921, AT2G10940, AT2G10960, AT2G10980, AT2G10990, AT2G11010, AT2G11015, AT2G11020, AT2G11100, AT2G11135, AT2G11140, AT2G11170, AT2G11190, AT2G11220, AT2G11235,
AT2G11240, AT2G11280, AT2G11320, AT2G11330, AT2G11345, AT2G11350, AT2G11380, AT2G11405, AT2G11440, AT2G11460, AT2G11462, AT2G11485, AT2G11522, AT2G11600, AT2G11610, AT2G11630, AT2G11640, AT2G11690, AT2G11720, AT2G11775, AT2G11790, AT2G11820, AT2G11852, AT2G11880, AT2G11891,
AT2G11930, AT2G11940, AT2G11980, AT2G12160, AT2G12195, AT2G12325, AT2G12330, AT2G12380, AT2G12385, AT2G12400, AT2G12407, AT2G12408, AT2G12410, AT2G12420, AT2G12440, AT2G12450, AT2G12461, AT2G12470, AT2G12500, AT2G12510, AT2G12640, AT2G12650, AT2G12660, AT2G12720, AT2G12730,
AT2G12770, AT2G12780, AT2G12945, AT2G12977, AT2G13080, AT2G13090, AT2G13115, AT2G13118, AT2G13130, AT2G13146, AT2G13170, AT2G13180, AT2G13190, AT2G13272, AT2G13280, AT2G13290, AT2G13295, AT2G13300, AT2G13320, AT2G13335, AT2G13350, AT2G13363, AT2G13420, AT2G13440, AT2G13450,
AT2G13460, AT2G13469, AT2G13470, AT2G13490, AT2G13500, AT2G13510, AT2G13530, AT2G13590, AT2G13623, AT2G13640, AT2G13665, AT2G13690, AT2G13700, AT2G13710, AT2G13740, AT2G13830, AT2G13840, AT2G13851, AT2G13900, AT2G13910, AT2G13950, AT2G13970, AT2G13980, AT2G13990, AT2G14000,
AT2G14040, AT2G14045, AT2G14060, AT2G14090, AT2G14190, AT2G14200, AT2G14220, AT2G14245, AT2G14285, AT2G14290, AT2G14370, AT2G14380, AT2G14415, AT2G14420, AT2G14430, AT2G14440, AT2G14500, AT2G14510, AT2G14520, AT2G14550, AT2G14590, AT2G14605, AT2G14660, AT2G14690, AT2G14692,
AT2G14700, AT2G14710, AT2G14793, AT2G14800, AT2G14830, AT2G14835, AT2G14840, AT2G14843, AT2G14860, AT2G14870, AT2G14880, AT2G14900, AT2G14910, AT2G14940, AT2G14950, AT2G14980, AT2G15000, AT2G15010, AT2G15025, AT2G15029, AT2G15100, AT2G15120, AT2G15250, AT2G15260, AT2G15270,
AT2G15280, AT2G15292, AT2G15327, AT2G15340, AT2G15345, AT2G15360, AT2G15410, AT2G15440, AT2G15500, AT2G15520, AT2G15560, AT2G15630, AT2G15640, AT2G15670, AT2G15750, AT2G15760, AT2G15800, AT2G15830, AT2G15840, AT2G15850, AT2G15860, AT2G15870, AT2G15880, AT2G15900, AT2G15910,
AT2G16000, AT2G16005, AT2G16010, AT2G16016, AT2G16030, AT2G16040, AT2G16050, AT2G16110, AT2G16200, AT2G16210, AT2G16245, AT2G16250, AT2G16290, AT2G16300, AT2G16360, AT2G16365, AT2G16380, AT2G16385, AT2G16405, AT2G16450, AT2G16460, AT2G16490, AT2G16505, AT2G16510, AT2G16580,
AT2G16592, AT2G16595, AT2G16660, AT2G16670, AT2G16680, AT2G16690, AT2G16710, AT2G16730, AT2G16840, AT2G16860, AT2G16895, AT2G16900, AT2G16930, AT2G16955, AT2G16960, AT2G16980, AT2G17000, AT2G17010, AT2G17030, AT2G17043, AT2G17050, AT2G17055, AT2G17060, AT2G17064, AT2G17070,
AT2G17110, AT2G17115, AT2G17140, AT2G17150, AT2G17160, AT2G17170, AT2G17190, AT2G17210, AT2G17240, AT2G17280, AT2G17300, AT2G17305, AT2G17320, AT2G17340, AT2G17350, AT2G17410, AT2G17442, AT2G17460, AT2G17490, AT2G17500, AT2G17525, AT2G17530, AT2G17540, AT2G17556, AT2G17590,
AT2G17610, AT2G17630, AT2G17650, AT2G17660, AT2G17680, AT2G17695, AT2G17710, AT2G17723, AT2G17740, AT2G17760, AT2G17787, AT2G17830, AT2G17860, AT2G17880, AT2G17910, AT2G17920, AT2G17930, AT2G17940, AT2G17960, AT2G18042, AT2G18090, AT2G18100, AT2G18150, AT2G18162, AT2G18180,
AT2G18193, AT2G18196, AT2G18240, AT2G18245, AT2G18320, AT2G18323, AT2G18330, AT2G18340, AT2G18370, AT2G18420, AT2G18465, AT2G18480, AT2G18560, AT2G18590, AT2G18670, AT2G18720, AT2G18770, AT2G18830, AT2G18840, AT2G18850, AT2G18860, AT2G18900, AT2G18910, AT2G18917, AT2G18940,
AT2G18969, AT2G18970, AT2G18980, AT2G19010, AT2G19050, AT2G19060, AT2G19080, AT2G19100, AT2G19120, AT2G19130, AT2G19160, AT2G19180, AT2G19200, AT2G19210, AT2G19220, AT2G19230, AT2G19240, AT2G19260, AT2G19270, AT2G19280, AT2G19290, AT2G19340, AT2G19385, AT2G19390, AT2G19400,
AT2G19530, AT2G19540, AT2G19550, AT2G19572, AT2G19582, AT2G19650, AT2G19660, AT2G19710, AT2G19740, AT2G19780, AT2G19803, AT2G19806, AT2G19840, AT2G19870, AT2G19880, AT2G19890, AT2G19893, AT2G19910, AT2G19920, AT2G19960, AT2G19980, AT2G20010, AT2G20030, AT2G20050, AT2G20070,
AT2G20080, AT2G20100, AT2G20110, AT2G20150, AT2G20230, AT2G20250, AT2G20270, AT2G20280, AT2G20320, AT2G20330, AT2G20360, AT2G20362, AT2G20400, AT2G20410, AT2G20420, AT2G20440, AT2G20460, AT2G20470, AT2G20480, AT2G20495, AT2G20500, AT2G20555, AT2G20560, AT2G20562, AT2G20590,
AT2G20600, AT2G20613, AT2G20616, AT2G20619, AT2G20620, AT2G20625, AT2G20635, AT2G20650, AT2G20690, AT2G20710, AT2G20724, AT2G20725, AT2G20740, AT2G20760, AT2G20780, AT2G20790, AT2G20805, AT2G20816, AT2G20835, AT2G20930, AT2G20970, AT2G20993, AT2G21020, AT2G21110, AT2G21120,
AT2G21160, AT2G21190, AT2G21230, AT2G21250, AT2G21290, AT2G21340, AT2G21380, AT2G21385, AT2G21390, AT2G21420, AT2G21430, AT2G21440, AT2G21460, AT2G21500, AT2G21530, AT2G21550, AT2G21630, AT2G21640, AT2G21780, AT2G21810, AT2G21830, AT2G21840, AT2G21860, AT2G21920, AT2G21930,
AT2G22030, AT2G22050, AT2G22060, AT2G22070, AT2G22080, AT2G22088, AT2G22100, AT2G22120, AT2G22122, AT2G22155, AT2G22160, AT2G22180, AT2G22200, AT2G22270, AT2G22320, AT2G22335, AT2G22370, AT2G22425, AT2G22426, AT2G22460, AT2G22482, AT2G22510, AT2G22530, AT2G22590, AT2G22610,
AT2G22620, AT2G22650, AT2G22660, AT2G22690, AT2G22720, AT2G22730, AT2G22750, AT2G22760, AT2G22795, AT2G22805, AT2G22930, AT2G22955, AT2G22960, AT2G23020, AT2G23060, AT2G23070, AT2G23100, AT2G23120, AT2G23142, AT2G23148, AT2G23160, AT2G23171, AT2G23200, AT2G23230, AT2G23270,
AT2G23300, AT2G23321, AT2G23370, AT2G23400, AT2G23440, AT2G23450, AT2G23530, AT2G23540, AT2G23650, AT2G23672, AT2G23680, AT2G23700, AT2G23755, AT2G23780, AT2G23790, AT2G23808, AT2G23820, AT2G23840, AT2G23860, AT2G23870, AT2G23880, AT2G23890, AT2G23900, AT2G23910, AT2G23940,
AT2G23945, AT2G23950, AT2G23970, AT2G23985, AT2G24020, AT2G24040, AT2G24060, AT2G24080, AT2G24110, AT2G24130, AT2G24140, AT2G24160, AT2G24170, AT2G24205, AT2G24230, AT2G24240, AT2G24250, AT2G24255, AT2G24280, AT2G24285, AT2G24300, AT2G24310, AT2G24320, AT2G24330, AT2G24340,
AT2G24350, AT2G24360, AT2G24380, AT2G24395, AT2G24440, AT2G24460, AT2G24510, AT2G24550, AT2G24580, AT2G24600, AT2G24625, AT2G24645, AT2G24650, AT2G24660, AT2G24670, AT2G24690, AT2G24696, AT2G24700, AT2G24735, AT2G24748, AT2G24755, AT2G24761, AT2G24791, AT2G24830, AT2G24860,
AT2G24970, AT2G25052, AT2G25070, AT2G25100, AT2G25120, AT2G25130, AT2G25150, AT2G25169, AT2G25220, AT2G25255, AT2G25270, AT2G25280, AT2G25300, AT2G25305, AT2G25320, AT2G25330, AT2G25355, AT2G25360, AT2G25370, AT2G25420, AT2G25430, AT2G25480, AT2G25500, AT2G25510, AT2G25530,
AT2G25550, AT2G25560, AT2G25565, AT2G25590, AT2G25610, AT2G25625, AT2G25650, AT2G25670, AT2G25690, AT2G25697, AT2G25720, AT2G25730, AT2G25735, AT2G25737, AT2G25760, AT2G25770, AT2G25780, AT2G25790, AT2G25800, AT2G25830, AT2G25870, AT2G25910, AT2G25964, AT2G25970, AT2G26030,
AT2G26050, AT2G26100, AT2G26110, AT2G26120, AT2G26135, AT2G26190, AT2G26200, AT2G26210, AT2G26267, AT2G26340, AT2G26360, AT2G26370, AT2G26380, AT2G26390, AT2G26440, AT2G26450, AT2G26455, AT2G26490, AT2G26500, AT2G26511, AT2G26600, AT2G26620, AT2G26690, AT2G26692, AT2G26695,
AT2G26730, AT2G26780, AT2G26790, AT2G26800, AT2G26810, AT2G26840, AT2G26860, AT2G26865, AT2G26920, AT2G26940, AT2G26970, AT2G27060, AT2G27080, AT2G27090, AT2G27130, AT2G27140, AT2G27160, AT2G27180, AT2G27228, AT2G27229, AT2G27260, AT2G27270, AT2G27285, AT2G27315, AT2G27340,
AT2G27390, AT2G27420, AT2G27430, AT2G27440, AT2G27480, AT2G27500, AT2G27505, AT2G27520, AT2G27535, AT2G27580, AT2G27590, AT2G27610, AT2G27630, AT2G27650, AT2G27660, AT2G27670, AT2G27680, AT2G27720, AT2G27770, AT2G27790, AT2G27800, AT2G27830, AT2G27850, AT2G27900, AT2G27950,
AT2G27980, AT2G28010, AT2G28020, AT2G28053, AT2G28060, AT2G28080, AT2G28085, AT2G28105, AT2G28130, AT2G28140, AT2G28150, AT2G28200, AT2G28220, AT2G28230, AT2G28270, AT2G28280, AT2G28315, AT2G28320, AT2G28330, AT2G28360, AT2G28370, AT2G28390, AT2G28400, AT2G28401, AT2G28410,
AT2G28440, AT2G28450, AT2G28460, AT2G28480, AT2G28490, AT2G28507, AT2G28510, AT2G28540, AT2G28580, AT2G28590, AT2G28600, AT2G28605, AT2G28620, AT2G28660, AT2G28671, AT2G28680, AT2G28690, AT2G28710, AT2G28720, AT2G28755, AT2G28780, AT2G28810, AT2G28920, AT2G28960, AT2G28970,
AT2G28980, AT2G28990, AT2G29000, AT2G29010, AT2G29020, AT2G29040, AT2G29060, AT2G29065, AT2G29070, AT2G29150, AT2G29220, AT2G29260, AT2G29270, AT2G29360, AT2G29370, AT2G29452, AT2G29510, AT2G29590, AT2G29600, AT2G29610, AT2G29620, AT2G29628, AT2G29660, AT2G29670, AT2G29710,
AT2G29770, AT2G29780, AT2G29790, AT2G29800, AT2G29810, AT2G29820, AT2G29830, AT2G29840, AT2G29870, AT2G29880, AT2G29910, AT2G29930, AT2G29970, AT2G29995, AT2G30000, AT2G30050, AT2G30060, AT2G30120, AT2G30150, AT2G30220, AT2G30230, AT2G30270, AT2G30320, AT2G30350, AT2G30362,
AT2G30380, AT2G30430, AT2G30450, AT2G30460, AT2G30480, AT2G30505, AT2G30530, AT2G30540, AT2G30600, AT2G30615, AT2G30620, AT2G30630, AT2G30650, AT2G30670, AT2G30690, AT2G30700, AT2G30710, AT2G30720, AT2G30730, AT2G30740, AT2G30766, AT2G30780, AT2G30840, AT2G30925, AT2G30940,
AT2G30942, AT2G30945, AT2G30960, AT2G30984, AT2G30990, AT2G31010, AT2G31018, AT2G31035, AT2G31050, AT2G31080, AT2G31090, AT2G31110, AT2G31140, AT2G31150, AT2G31210, AT2G31220, AT2G31240, AT2G31290, AT2G31345, AT2G31370, AT2G31390, AT2G31432, AT2G31490, AT2G31520, AT2G31560,
AT2G31620, AT2G31625, AT2G31670, AT2G31700, AT2G31710, AT2G31725, AT2G31730, AT2G31740, AT2G31790, AT2G31800, AT2G31820, AT2G31850, AT2G31860, AT2G31862, AT2G31940, AT2G31945, AT2G31981, AT2G32000, AT2G32040, AT2G32050, AT2G32070, AT2G32150, AT2G32160, AT2G32170, AT2G32179,
AT2G32210, AT2G32240, AT2G32275, AT2G32280, AT2G32295, AT2G32320, AT2G32340, AT2G32350, AT2G32360, AT2G32380, AT2G32415, AT2G32430, AT2G32450, AT2G32470, AT2G32500, AT2G32550, AT2G32560, AT2G32580, AT2G32630, AT2G32640, AT2G32645, AT2G32710, AT2G32730, AT2G32750, AT2G32760
